Organism: Mus musculus
Source: miEAA, miRTarBase mature

microRNAs (2):
- mmu-miR-329-3p
- mmu-miR-362-3p

microRNA set: Il21r
